Organism: Canis lupus familiaris
Source: Gene Ontology annotations
Aspect: biological process
Evidence codes: IEA electronic annotation

Genes annotated directly (3):
- SYK (spleen associated tyrosine kinase): involved in, IEA
- VPS33B (VPS33B late endosome and lysosome associated): involved in, IEA
- ADGRG1 (adhesion G protein-coupled receptor G1): involved in, IEA

Further genes annotated to more specific terms (10):
ALOX12, TMX1, PDPN, CTSG, CD9, SH2B3, PRKCD, MMRN1, EMILIN2, ADAMTS18

GO term: regulation of platelet aggregation
Any process that modulates the rate, frequency or extent of platelet aggregation. Platelet aggregation is the adhesion of one platelet to one or more other platelets via adhesion molecules.
Identifier: GO:0090330
Parent terms: is a regulation of platelet activation; is a regulation of homotypic cell-cell adhesion
Regulates: regulates platelet aggregation
Child terms with annotated genes: negative regulation of platelet aggregation (6); positive regulation of platelet aggregation (4)
